positive regulation of polynucleotide adenylyltransferase activity
Xenopus tropicalis, Gene Ontology annotations

Any process that activates or increases the frequency, rate or extent of polynucleotide adenylyltransferase activity.

Identifier: GO:1904247
Synonyms: positive regulation of adenosine triphosphate:ribonucleic acid adenylyltransferase activity; positive regulation of AMP polynucleotidylexotransferase activity; positive regulation of ATP-polynucleotide adenylyltransferase activity; positive regulation of ATP:polynucleotide adenylyltransferase activity; positive regulation of ATP:polynucleotidylexotransferase activity; positive regulation of NTP polymerase activity
Parent terms: is a positive regulation of catalytic activity; is a regulation of transferase activity
Aspect: biological process
Evidence codes: ISS sequence or structural similarity

Genes annotated directly (1):
- pabpn1 (poly(A) binding protein, nuclear 1): acts upstream of or within, ISS
